# rRNA methylation

Organism: Homo sapiens
Source: Harmonizome dataset GO Biological Process Annotations 2025
Set type: biological process
Association: gene-biological process associations from curated gene annotations
Measurement: association by literature curation

The posttranscriptional addition of methyl groups to specific residues in an rRNA molecule. (Gene Ontology, GO_0031167)

Genes (20):
DIMT1 EMG1 FBL FBLL1 FDXACB1 FTSJ3 METTL15 METTL16 METTL5 MRM1 MRM2 MRM3 NOP2 NSUN3 NSUN4 NSUN5 TFB1M TFB2M TRMT112 ZCCHC4

Link: http://amigo.geneontology.org/amigo/term/GO:0031167
